Organism: Homo sapiens
Source: Harmonizome dataset PFOCR Pathway Figure Associations 2023
Set type: pathway

Genes (8):
BRCA1 RAD51C MRE11 LIG4 PALB2 POLN RAD51 XRCC4

Gene set: PMC2922498__F2
Schematic for DSB repair by HR and NHEJ pathways (Pathway Figure Optical Character Recognition, )
Study: PMC2922498
Link: https://pfocr.wikipathways.org/figures/PMC2922498__F2.html
